gap phenotype
Drosophila melanogaster, FlyBase phenotype annotations (phenotypic class, or the anatomical structure affected)

Embryonic/larval segmentation phenotype that is the complete loss of a contiguous stretch of 2 or more segments.

Identifier: FBcv:0000703
Parent terms: is a embryonic/larval segmentation phenotype
Aspect: phenotypic class

Genes whose perturbation gives this phenotype (4):
- gt (giant): gt<X11> (embryonic stage, recessive) PMID:6437900
- hb (hunchback): hb<5> (embryonic stage, recessive) PMID:3803711; hb<12> (embryonic stage, recessive) PMID:3803711; hb<Drv1> (embryonic stage, recessive) PMID:3100363; 26 more
- kni (knirps): kni<unspecified> (embryonic stage, recessive)
- Kr (Kruppel): Kr<unspecified> (embryonic stage)
